Organism: Caenorhabditis elegans
Source: Alliance of Genome Resources disease annotations
Evidence codes: IEA electronic annotation

Associated genes (1):
- sbt-1 (Neuroendocrine protein 7B2): implicated via orthology, IEA based on Scg5 (Mmu)

Disease: pituitary-dependent Cushing's disease
A disease of the PITUITARY GLAND characterized by the excess amount of ADRENOCORTICOTROPIC HORMONE secreted. This leads to hypersecretion of cortisol (HYDROCORTISONE) by the ADRENAL GLANDS resulting in CUSHING SYNDROME.
Identifier: DOID:3946
Synonyms: Cushing disease; inappropriate ACTH secretion syndrome; Inappropriate Adrenocorticotropic Hormone Secretion; overproduction of ACTH; Pituitary ACTH Hypersecretion; Pituitary Cushing Disease
Parent terms: is a hyperpituitarism
